Organism: Rattus norvegicus
Source: Gene Ontology annotations
Aspect: biological process
Evidence codes: ISO sequence orthology

Genes annotated directly (1):
- Gpr161 (G protein-coupled receptor 161): involved in, ISO

GO term: negative regulation of smoothened signaling pathway involved in dorsal/ventral neural tube patterning
Any process that stops, prevents or reduces the frequency, rate or extent of smoothened signaling pathway involved in dorsal/ventral neural tube patterning.
Identifier: GO:1901621
Synonyms: down regulation of hedgehog signaling pathway involved in dorsal/ventral neural tube patterning; down regulation of hh signaling pathway involved in dorsal/ventral neural tube patterning; down regulation of smoothened signaling pathway involved in dorsal/ventral neural tube patterning; down regulation of smoothened signalling pathway involved in dorsal/ventral neural tube patterning; down-regulation of hedgehog signaling pathway involved in dorsal/ventral neural tube patterning; down-regulation of hh signaling pathway involved in dorsal/ventral neural tube patterning
Parent terms: is a negative regulation of smoothened signaling pathway; is a regulation of smoothened signaling pathway involved in dorsal/ventral neural tube patterning
Regulates: negatively regulates smoothened signaling pathway involved in dorsal/ventral neural tube patterning
